Organism: Escherichia coli K-12
Source: Gene Ontology annotations
Aspect: molecular function
Evidence codes: IDA direct assay; IEA electronic annotation

Genes annotated directly (1):
- rhaM: enables, IDA PMID:15060078; IEA

GO term: L-rhamnose mutarotase activity
Catalysis of the reaction: alpha-L-rhamnose = beta-L-rhamnose.
Identifier: GO:0062192
Parent terms: is a racemase and epimerase activity, acting on carbohydrates and derivatives
